Organism: Mus musculus
Source: Alliance of Genome Resources curated wild-type expression
Aspect: anatomical structure

Genes expressed here (10):
- Cpb2 (carboxypeptidase B2): (TS20, RNA in situ)
- Cthrc1 (collagen triple helix repeat containing 1): (TS20, RNA in situ)
- Gpd1 (glycerol-3-phosphate dehydrogenase 1 (soluble)): (TS21, RNA in situ)
- Col18a1 (collagen, type XVIII, alpha 1): (TS20, RNA in situ)
- Tgm5 (transglutaminase 5): (TS21, RNA in situ)
- Cd24a (CD24a antigen): (TS20, RNA in situ)
- Lama1 (laminin, alpha 1): (TS20, RNA in situ)
- Slc27a2 (solute carrier family 27 (fatty acid transporter), member 2): (TS21, RNA in situ)
- Egfl6 (EGF-like-domain, multiple 6): (TS21, RNA in situ)
- Cdkn1a (cyclin dependent kinase inhibitor 1A): (TS21, RNA in situ)

Structure: caudal mesonephric tubule of female
Identifier: EMAPA:30553
Parent terms: is a caudal mesonephric tubule; part of mesonephric tubule of female
